Gene list: T-Cell Prolymphocytic Leukemia
Species: Homo sapiens
Database: Enrichr library DisGeNET
Set type: genes associated with a disease
Resource: https://www.disgenet.org

Genes (28):
- SEPTIN9
- ABL1 (ABL proto-oncogene 1, non-receptor tyrosine kinase)
- ALK (ALK receptor tyrosine kinase)
- ATM (ATM serine/threonine kinase)
- C11orf65 (chromosome 11 open reading frame 65)
- CD52 (CD52 molecule)
- CDKN1B (cyclin dependent kinase inhibitor 1B)
- EZH2 (enhancer of zeste 2 polycomb repressive complex 2 subunit)
- ID2 (inhibitor of DNA binding 2)
- IL2RA (interleukin 2 receptor subunit alpha)
- IL2RG (interleukin 2 receptor subunit gamma)
- JAK1 (Janus kinase 1)
- JAK3 (Janus kinase 3)
- MS4A1 (membrane spanning 4-domains A1)
- MTCP1 (mature T cell proliferation 1)
- MYC (MYC proto-oncogene, bHLH transcription factor)
- STAT5A (signal transducer and activator of transcription 5A)
- STAT5B (signal transducer and activator of transcription 5B)
- SULF1 (sulfatase 1)
- SULF2 (sulfatase 2)
- TCL1A (TCL1 family AKT coactivator A)
- TCL1B (TCL1 family AKT coactivator B)
- TNFRSF8 (TNF receptor superfamily member 8)
- TP53 (tumor protein p53)
- TRA (T cell receptor alpha locus)
- TRAC (T cell receptor alpha constant)
- TRAJ60 (T cell receptor alpha joining 60 (pseudogene))
- VEGFA (vascular endothelial growth factor A)
